Set: EYE DISEASE
Species: Homo sapiens
Database: Enrichr library Jensen DISEASES Curated 2025
Set type: genes associated with a disease
Resource: http://diseases.jensenlab.org/

Genes (441):
CLPB, BCOR, FAM161A, FREM2, BFSP1, ESPN, FOXE3, CACNA1F, USH1G, ADAM9, CA4, LIM2, KRT12, RAB3GAP2, VPS4A, NYX, TLCD3B, CX3CR1, GNPAT, APOE, GPATCH3, BMP7, GDF6, POLR1C, YAP1,
WFS1, CERKL, KCNA4, CNGA3, RDH12, FOXL2, ARMS2, CABP4, GUCY2D, TBC1D20, USH2A, APCS, ABHD12, RDH11, GJA8, ZIC2, CFAP410, CFHR2, MVK, IMPG1, CRIM1, OTX2, TULP1, FRAS1, LTF,
PDZD7, RAB3GAP1, ZNF469, EXOSC2, FOXC1, USH1C, ATOH7, CRYBB3, KAT6B, SALL2, MAP2, PPP2R3C, GPR179, CLRN1, TLR4, RDH5, PDE6C, PRIMPOL, VWA8, FNBP4, ACTA2, KMT2D, ARHGEF18, RHO, PIK3C2A,
UNC119, LIPC, CFHR4, RS1, NR2E3, FILIP1L, FBN1, COL10A1, SIPA1L3, PITX3, IARS2, NPHP1, TUBB3, PDE6G, HMCN1, CNGB3, PSMC3, IL1A, FZD5, SEMA3E, FRK, CFB, TRPM3, NHS, COL8A2,
AGBL1, WNT10A, PRPF4, FRMD7, TMEM98, BEST1, DKC1, IMPDH1, OCRL, CEP290, FREM1, RP2, TFAP2A, PRPF31, PEX7, GRK1, RBP3, LEMD2, NRL, CFH, CRX, COPB1, RPGR, HK1, CYP1B1,
EBP, GJA3, PRPS1, TEK, POLR1D, ZNF644, ADGRV1, AGK, RGR, SMOC1, UNC45B, CRYBA1, IDH3B, CHMP4B, SAG, ARR3, MYH9, SERPINA1, ERCC1, COL2A1, PAX6, MED27, HMX1, DNMBP, GNB3,
IDH3A, ABCB6, GALK1, GNAT2, NMNAT1, RPGRIP1, OPN1SW, MYO7A, RPGRIP1L, TENM3, CYP27A1, TMEM216, VCAN, FBLN5, CIB2, ZEB2, PITX2, ALMS1, CDHR1, PDE6H, TBK1, SDCCAG8, FADD, WDR36, IGBP1,
TTLL5, F13B, CLDN19, TBX22, CNNM4, TOPORS, CTDP1, ELOVL4, DCN, TSPAN12, SLC16A12, PHOX2A, KCNV2, CRB2, P4HA2, TBC1D32, MIP, SMG8, OPN1LW, RLBP1, COL4A3, BMP4, C3, VSX2, SOX2,
HSF4, CNGA1, IFT140, DHX38, POC1B, OPA3, DHDDS, CFHR3, NOP10, SLC2A1, SIX3, NPHP4, PAX2, IL1RN, PROM1, RECQL4, HARS1, COL8A1, IFT54, VSX1, PORCN, SLC4A4, TCOF1, TMX3, PRCD,
NDP, ERCC2, CRYBA4, CRYBB2, GRIP1, GFER, COL5A1, SIX6, ARSG, ZEB1, DPYD, HMGB3, USP45, LOX, CAST, EPG5, SLC4A11, TIMP3, NUP188, RGS9BP, LSS, KCNJ13, GALT, HTRA1, SCAPER,
C9, LRP5, TDRD7, FZD4, AGBL5, TRPM1, SEMA4A, BBS2, HCCS, ALDH1A3, FSCN2, MFRP, IMPG2, LRIT3, DMPK, NTF4, ABCA4, CTNNB1, ERCC6, FLVCR1, CEP78, GUCA1A, OAT, PRPF8, AADAC,
FOXO1, LCA5, FAM111A, SLC33A1, DOCK9, MAK, CRYGB, FAR1, PRPF3, PISD, TRNT1, EPHA2, POMGNT1, PQBP1, SHH, GDF3, TCF4, PTCH1, KIAA1549, CC2D2A, CDH23, PCYT1A, ROM1, WDR19, MAFB,
GJA1, RBP4, RAB28, CETP, SPATA7, RPE65, AIPL1, PDE6D, OPN1MW, HKDC1, RARB, WHRN, ZNF408, TUBB4B, PIGL, CHD7, LRP2, KIF21A, RIMS1, TNFRSF10A, TMCO1, CFI, MITF, CRYGC, BFSP2,
IQCB1, CACNA2D4, CFHR5, AGPS, HGSNAT, MAB21L2, GLS, ACTG1, SMCHD1, CRYAA, SALL4, VIM, SAMD11, SLC39A5, KANK4, CEP250, PDE6B, REEP6, RP9, ARL6, RP1, CLU, MAF, PCARE, C2,
KRT3, SRD5A3, GUCA1B, LRPAP1, CHM, GNAT1, LTBP2, ZNF513, ABHD5, CNGB1, CRYBB1, CRYGD, CAPN15, SLC24A1, MYCN, ASPM, COL4A4, ERCC5, ASB10, CRYBA2, OPTN, STRA6, CHN1, FNDC3B, TGFBI,
AHR, MSMO1, FTL, ADAMTSL4, RAX, KIF3B, EYS, GSN, CRYAB, PHYH, GPR143, CFHR1, PDE6A, NAA10, CRB1, MYOC, C12orf57, COL11A1, HGF, SNRNP200, RD3, KLHL7, ACTB, GRM6, COL18A1,
SLC7A14, SCLT1, RAX2, LAMC1, TUBB2B, EFEMP1, PNPLA6, TKFC, LRAT, LOXL1, MERTK, OFD1, SCO2, PANK4, PRPF6, FYCO1, CYP4V2, ATP1B1, GCNT2, PITPNM3, IFT172, RGS9, SALL1, TMEM67, LONP1,
PRSS56, PRPH2, CRYGS, SNX3, TTC8, DRAM2, ARL2, CST3, KIF11, RB1, CLCC1, NEK2, INPP5K, PCDH15, VAX1, RP1L1
